Organism: Drosophila melanogaster
Source: FlyEnrichr library GO Biological Process GeneRIF
Set type: genes linked to the term through PubMed papers that mention both

Genes (23):
- Actbeta (Activin-beta)
- daw (dawdle)
- Dg (Dystroglycan)
- dl (dorsal)
- dock (dreadlocks)
- Dscam1 (Down syndrome cell adhesion molecule 1)
- Dys (Dystrophin)
- egh (egghead)
- eya (eyes absent)
- fra (frazzled)
- gogo (golden goal)
- Hr51 (Hormone receptor 51)
- Mp (Multiplexin)
- net (net)
- not (non-stop)
- pll (pelle)
- Ptp69D (Protein tyrosine phosphatase 69D)
- robo1 (roundabout 1)
- robo2 (roundabout 2)
- robo3 (roundabout 3)
- Sema1a (Semaphorin 1a)
- sli (slit)
- Wnt4 (Wnt oncogene analog 4)

Gene list: photoreceptor cell axon guidance (GO:0072499)
